# GO0006548 histidine catabolic process

Organism: Homo sapiens
Source: miEAA, miRWalk GO mature

microRNAs (4):
hsa-miR-1-3p, hsa-miR-155-5p, hsa-miR-335-5p, hsa-let-7e-5p
